Organism: Schizosaccharomyces pombe
Source: Gene Ontology annotations (part 1 of 2)
Aspect: cellular component
Evidence codes: EXP inferred from experiment; HDA high-throughput direct assay; IBA biological aspect of ancestor; IC inferred by curator; IDA direct assay; IEA electronic annotation; IMP mutant phenotype; IPI physical interaction; ISM sequence model; ISO sequence orthology; ISS sequence or structural similarity; NAS non-traceable author statement

Genes annotated directly (245):
- psy2: is active in, EXP PMID:28438891
- scm3: is active in, IDA PMID:19217404
- tup11: is active in, IDA (coincident with SO:0000236) PMID:17101775; IDA (coincident with SO:0000605) PMID:17101775
- meu13: is active in, IDA (existence overlaps meiotic cell cycle phase) PMID:11447128
- rrp41: is active in, IDA (coincident with SO:0001217; coincident with SO:0001267) PMID:25240800
- pho7 (transcription factor Pho1): is active in, IDA (coincident with atd1; coincident with SO:0001659) PMID:23231582; IDA (coincident with tgp1; coincident with SO:0001659; existence overlaps cellular response to phosphate starvation) PMID:23231582; IDA (coincident with pho84; coincident with SO:0001659) PMID:23231582; IDA (coincident with pho1; coincident with SO:0001659) PMID:23231582; 3 more
- orc4: is active in, IDA (existence overlaps mitotic cell cycle phase) PMID:11689699
- red5: is active in, IDA PMID:24713849
- sld3 (DNA replication pre-initiation complex subunit Sld3): is active in, IDA (coincident with SO:0000296; existence overlaps G1/S transition of mitotic cell cycle) PMID:12006645; IDA (coincident with SO:0000296; existence overlaps mitotic S phase) PMID:12006645; IDA (coincident with SO:0000296) PMID:15194812; IDA (coincident with SO:0002140) PMID:22987637; 1 more
- klf1: is active in, IDA (existence overlaps cell quiescence) PMID:24167631; IBA
- iss1: is active in, IDA PMID:32101745
- rsc9: located in, NAS PMID:18622392
- cdc45: is active in, IDA (existence overlaps G1/S transition of mitotic cell cycle) PMID:11344166; IDA (existence overlaps mitotic S phase) PMID:11344166; IDA (coincident with SO:0000296; existence overlaps G1/S transition of mitotic cell cycle) PMID:12006645; IDA (coincident with SO:0000296; existence overlaps mitotic S phase) PMID:12006645; 4 more
- rct1: is active in, IDA (coincident with SO:0000170) PMID:17339332
- bdf1: is active in, IBA | located in, ISS; IEA
- top1: is active in, IDA (coincident with SO:0001659) PMID:37956308
- mmi1: is active in, IDA (coincident with sme2) PMID:24920274; IDA (coincident with byr2) PMID:28765164
- rad4: is active in, IDA (coincident with SO:0000296; existence overlaps mitotic S phase) PMID:21945095
- res2: is active in, IDA (coincident with ctp1) PMID:17936710; IDA (coincident with SO:0001855) PMID:24006488
- pir2: is active in, IDA PMID:24713849; EXP (coincident with SO:0002183) PMID:32415063
- ctf18: is active in, IDA (existence overlaps mitotic S phase) PMID:18045993
- mcm6: is active in, IDA (coincident with SO:0000296) PMID:10490657; IDA (existence overlaps mitotic G1 phase; existence overlaps mitotic S phase) PMID:10490657; IDA (existence overlaps G1/S transition of mitotic cell cycle) PMID:11344166; IDA (existence overlaps mitotic S phase) PMID:11344166; 8 more
- dpb4: is active in, IDA PMID:19109429
- cdc10: is active in, IDA (coincident with ctp1) PMID:17936710; IDA (coincident with SO:0001855) PMID:24006488; IDA (coincident with SO:0001855) PMID:30134042; IDA PMID:9201720
- pim1: is active in, IDA (existence overlaps meiotic M phase) PMID:20970342
- ssl3: is active in, IBA | located in, NAS PMID:26687354
- rdp1: is active in, IDA (coincident with SO:0000204) PMID:21151114; IDA (coincident with SO:0000253) PMID:21151114; IDA (coincident with SO:0000286) PMID:21151114; IDA (coincident with SO:0000296) PMID:21151114; 10 more
- fep1: is active in, IDA PMID:19915076; IDA (coincident with fio1; existence overlaps cellular response to iron ion) PMID:24897379
- ssr3: located in, NAS PMID:18622392
- tfg3: located in, NAS PMID:18622392; IEA
- med15: is active in, IDA PMID:20622008
- rrp6: is active in, IDA (coincident with byr2) PMID:28765164; IDA (coincident with nam1) PMID:28765164
- pol1: is active in, IDA (existence overlaps G1/S transition of mitotic cell cycle) PMID:11344166; IDA (existence overlaps mitotic S phase) PMID:11344166; IDA PMID:19109429; IDA PMID:8319772
- rsc58: located in, NAS PMID:18622392
- mit1: is active in, IBA | located in, IEA
- cnd2: is active in, IDA PMID:12000964
- mcs6: is active in, IDA PMID:20605454
- php5: is active in, IDA PMID:9372932
- raf1: is active in, IDA (coincident with SO:0001796; existence overlaps mitotic S phase) PMID:23267073
- pds5: is active in, IDA PMID:31278118; IBA
- ssu72: is active in, IDA PMID:30796050
- snf5: located in, NAS PMID:18622392
- hsf1: is active in, IDA (coincident with hsf1; existence overlaps cellular response to heat) PMID:21072667; IDA (coincident with ssc1; existence overlaps cellular response to heat) PMID:21072667; IDA (coincident with ecl2; existence overlaps cellular response to heat) PMID:21072667
- snf21: is active in, IBA | located in, NAS PMID:18622392
- dis2: is active in, IDA (coincident with SO:0000624) PMID:24656819; IDA (coincident with SO:0001795) PMID:24656819; IDA PMID:24945319
- pfh1: is active in, IDA (coincident with act1) PMID:22426534; IDA (coincident with hta1) PMID:22426534; IDA (coincident with htb1) PMID:22426534; IDA (coincident with SO:0001914) PMID:22426534; 7 more
- rpn12: is active in, IDA (coincident with SO:0001795) PMID:24710126
- rtt109: is active in, IDA (coincident with SO:0001855; existence overlaps mitotic intra-S DNA damage checkpoint signaling) PMID:31260531
- rif1: is active in, IDA (coincident with SO:0000296) PMID:22279046; IDA (coincident with SO:0001796) PMID:22279046; IDA (coincident with SO:0001997) PMID:22279046; IDA (coincident with SO:0000296) PMID:26436827
- toe3: is active in, IDA PMID:23695302
- mcm7: is active in, IDA (existence overlaps G1/S transition of mitotic cell cycle) PMID:12972571; IDA (existence overlaps mitotic anaphase) PMID:12972571; IDA (existence overlaps mitotic G1 phase) PMID:16899242; IDA (existence overlaps mitotic anaphase B) PMID:16899242; 1 more
- prr1: is active in, IDA (coincident with obr1; existence overlaps cellular response to oxidative stress) PMID:22344694; IDA (coincident with srx1; existence overlaps cellular response to oxidative stress) PMID:22344694; IDA (coincident with trr1; existence overlaps cellular response to oxidative stress) PMID:22344694; IDA (coincident with caf5; existence overlaps cellular response to oxidative stress) PMID:22344694; 1 more
- pcn1: is active in, IDA PMID:28481910
- ytm1: is active in, HDA (existence overlaps mitotic cell cycle phase) PMID:22146723
- csl4: is active in, IDA (coincident with SO:0001217; coincident with SO:0001267) PMID:25240800
- jmj4: is active in, ISM
- rad3 (ATR checkpoint kinase Rad3): is active in, IDA (existence overlaps mitotic S phase) PMID:17531813; IDA (part of nuclear replication fork) PMID:21945095
- spb70: is active in, IC PMID:15314153
- swi6: is active in, IDA (coincident with SO:0000204) PMID:21151114; IDA (coincident with SO:0000253) PMID:21151114; IDA (coincident with SO:0000286) PMID:21151114; IDA (coincident with SO:0000296) PMID:21151114; 9 more
- rrp4: is active in, IDA (coincident with SO:0001217; coincident with SO:0001267) PMID:25240800
- rpc1: is active in, IDA (coincident with srp7) PMID:31294478; IDA (coincident with snu6) PMID:31294478; IDA (coincident with SO:0001272) PMID:31294478; IDA (coincident with SO:0001637) PMID:31294478 | located in, IEA
- cdc2: is active in, IDA (coincident with SO:0000296) PMID:12419251
- mbx2: is active in, IDA (coincident with SO:0002156) PMID:23236291
- arp9: located in, NAS PMID:18622392
- nrm1: is active in, IDA (coincident with cdc22) PMID:17936710; IDA (coincident with ctp1) PMID:17936710; IDA (coincident with SO:0001855) PMID:24006488
- hsr1: is active in, ISM
- mcm4: is active in, IDA (existence overlaps mitotic G1 phase) PMID:10747035; IDA (existence overlaps mitotic anaphase B) PMID:10747035; IDA (existence overlaps mitotic telophase) PMID:10747035; IDA (existence overlaps exit from mitosis) PMID:10747035; 11 more
- atf1: is active in, IMP (coincident with SO:0000167) PMID:12221110; IMP PMID:19436749; IDA PMID:24696293; IDA PMID:24728197
- orc1: is active in, IDA (coincident with SO:0000296; existence overlaps mitotic cell cycle phase) PMID:10490657; IDA PMID:10523506; IDA (existence overlaps mitotic cell cycle phase) PMID:11689699; IDA (coincident with SO:0000296) PMID:12419251; 3 more
- set5: is active in, IC PMID:15550243
- phf2: is active in, IPI with lsd1 PMID:17371846
- tor1: is active in, IDA (existence overlaps cellular response to glucose starvation) PMID:26912660; IDA (existence overlaps single-celled organism vegetative growth phase) PMID:26912660; IDA (existence overlaps cellular response to hydroxyurea) PMID:26912660 | located in, IEA
- mis16: is active in, EXP PMID:15369671
- rpc25: is active in, IDA PMID:24945319; IDA (coincident with srp7) PMID:31294478; IDA (coincident with snu6) PMID:31294478; IDA (coincident with SO:0001272) PMID:31294478; 1 more
- pht1: is active in, EXP PMID:19915592; IDA PMID:28446597; IDA (coincident with SO:0000163) PMID:28446597
- rad17: is active in, IDA PMID:10683155; IDA (part of nuclear replication fork) PMID:21945095; IBA
- snf22: is active in, IDA (coincident with SO:0000170) PMID:18622392; IBA | located in, NAS PMID:18622392
- mat1-Mi (M-specific transcription factor Mi): is active in, IDA (coincident with mei3) PMID:30089908
- png3: is active in, IPI with nts1 PMID:25002536 | located in, IEA
- sep1: is active in, IDA (coincident with ecm33) PMID:25908789; IDA (coincident with gas1) PMID:25908789; IDA (coincident with ace2) PMID:25908789; IDA (coincident with slp1) PMID:25908789; 9 more | located in, IEA
- rsc7 (RSC complex subunit Rsc7): located in, NAS PMID:18622392
- gad8: is active in, IDA (existence overlaps cellular response to glucose starvation) PMID:26912660; IDA (existence overlaps single-celled organism vegetative growth phase) PMID:26912660; IDA (existence overlaps cellular response to hydroxyurea) PMID:26912660
- ofd2: is active in, IDA (coincident with qcr8; existence overlaps cellular response to hypoxia) PMID:22235339; IDA (coincident with nde1; existence overlaps cellular response to hypoxia) PMID:22235339; IDA (coincident with cyc1; existence overlaps cellular response to hypoxia) PMID:22235339; IBA
- mat1-Mc: is active in, EXP (coincident with swi2) PMID:22042869; EXP (coincident with mam3) PMID:22042869; EXP (coincident with scm3) PMID:22042869; EXP (coincident with swi5) PMID:22042869; 1 more
- rec27: is active in, IDA (coincident with SO:0000339) PMID:23395004; IDA (existence overlaps meiotic cell cycle phase) PMID:30217891
- rec8: is active in, IDA PMID:25579976
- cdk9: is active in, IDA (coincident with SO:0000205) PMID:20605454; IDA (coincident with SO:0000236) PMID:20605454
- pab2: is active in, IDA PMID:19336419
- rpt2 (proteasome regulatory particle base subunit RPT2): is active in, IDA (coincident with SO:0001795) PMID:24710126
- iec1: is active in, IDA (coincident with SO:0001795) PMID:28904333
- rhp18: is active in, IC PMID:11523791
- xap5: is active in, IDA (coincident with SO:0000101) PMID:24957674; IDA (coincident with SO:0000141) PMID:24957674; IDA (coincident with SO:0000186) PMID:24957674
- swd22: is active in, IDA PMID:24945319
- cka1: is active in, IDA (coincident with SO:0001637) PMID:25410910; IDA (coincident with SO:0001848) PMID:25410910
- sap1: is active in, IDA PMID:29610759; IDA (coincident with SO:0001789; part of H minus) PMID:29610759
- fft3: is active in, IDA PMID:18422602; IDA (coincident with SO:0000286) PMID:21437270; IDA (coincident with SO:0001272) PMID:21437270; IDA (coincident with SO:0001796) PMID:21437270; 3 more
- cuf2: is active in, IDA (existence overlaps meiotic anaphase I) PMID:22558440; IDA (existence overlaps meiotic metaphase II) PMID:22558440; IDA (existence overlaps meiotic anaphase II) PMID:22558440; IDA (coincident with mfr1; existence overlaps meiotic anaphase II) PMID:23628763
- pcf11 (cleavage and polyadenylation specificity factor): is active in, IDA (coincident with SO:0002127) PMID:31269446
- tup12: is active in, IDA (coincident with SO:0000236) PMID:17101775; IDA (coincident with SO:0000605) PMID:17101775
- orc3: is active in, IDA (existence overlaps mitotic cell cycle phase) PMID:11689699
- jmj1: is active in, ISM
- top2 (DNA topoisomerase II): is active in, IDA PMID:28552615
- swd1: is active in, IC PMID:12488447
- red1: is active in, IDA (coincident with mei4) PMID:24920274; IDA (coincident with sme2) PMID:24920274
- swd2: is active in, IC PMID:12488447
- spt4: is active in, IC PMID:19460865 | located in, IEA
- shg1: is active in, IC PMID:12488447
- cdk11: is active in, IDA PMID:23122962
- teb1: is active in, IDA (coincident with SO:0001901) PMID:23314747; IDA (coincident with SO:0001997) PMID:23314747
- set9: is active in, IC PMID:15550243
- mad2 (mitotic spindle checkpoint protein Mad2): is active in, IDA (existence overlaps mitotic interphase) PMID:11950879
- tor2: is active in, IDA PMID:26912660 | located in, IEA
- sol1: located in, NAS PMID:18622392
- mug20: is active in, IDA (coincident with SO:0000339) PMID:23395004
- spt5: is active in, IC PMID:19460865 | located in, IEA
- mtf1: is active in, IDA PMID:21138961
- spf1: is active in, IC PMID:12488447 | located in, IEA
- gcn5 (SAGA complex histone acetyltransferase catalytic subunit Gcn5): is active in, IDA (coincident with mei2) PMID:19056896; IDA (coincident with ste11) PMID:19056896; IDA (coincident with SO:0001858) PMID:19056896; IDA (coincident with SO:0001855; existence overlaps mitotic G1 phase) PMID:31260531; 1 more
- crb2: is active in, IDA PMID:20679485
- cbf12: is active in, IDA PMID:26366556
- mcm2: is active in, IDA (existence overlaps mitotic G1 phase; existence overlaps mitotic S phase) PMID:10490657; IDA (existence overlaps meiotic S phase) PMID:11854402; IDA (coincident with SO:0000296) PMID:12419251; IDA (existence overlaps mitotic G1 phase) PMID:16899242; 2 more
- cdc18: is active in, IDA (existence overlaps mitotic S phase) PMID:17531813
- phf1: is active in, IPI with lsd1 PMID:17371846
- sgf73: is active in, IDA (coincident with SO:0001899) PMID:26443059
- cbf11: is active in, IDA PMID:26366556
- ams2: is active in, IDA (coincident with cdc18) PMID:12535531; IDA (existence overlaps mitotic G1 phase) PMID:12535531; IDA (existence overlaps mitotic S phase) PMID:12535531; IDA PMID:17452352; 1 more
- rnh1 (ribonuclease H Rnh1): is active in, IDA (coincident with SO:0001272) PMID:25392932
- sre2: is active in, IDA PMID:21504829; IBA
- ssr2: located in, NAS PMID:18622392
- lig4: is active in, IDA PMID:24847916
- ccp1: is active in, EXP PMID:27666591; IDA (coincident with SO:0001796) PMID:29899117; IBA
- hst2: is active in, IDA PMID:17446861
- mcb1: is active in, IDA (existence overlaps mitotic cell cycle phase) PMID:21813639
- psf3: is active in, IDA (existence overlaps mitotic S phase) PMID:19109429
- rad51 (RecA family recombinase RAD51): is active in, NAS
- sir2: is active in, IDA PMID:17446861
- rec11: is active in, IDA PMID:25579976; IBA
- psf2 (GINS complex subunit Psf2): is active in, IDA (existence overlaps G1/S transition of mitotic cell cycle) PMID:15941470; IDA (existence overlaps mitotic S phase) PMID:15941470; IDA (existence overlaps traversing start control point of mitotic cell cycle) PMID:15941470
- mis4: located in, NAS PMID:26687354
- dbl8 (ATP-dependent RNA helicase Dbl8): is active in, IDA (coincident with SPOM_SPAC27E2.11C) PMID:31294478; IDA (coincident with fba1) PMID:31294478; IDA (coincident with adh1) PMID:31294478; IDA (coincident with SO:0002236) PMID:31294478; 1 more | located in, IEA
- spt7: is active in, IDA (coincident with mei2) PMID:19056896; IDA (coincident with ste11) PMID:19056896
- rpc2: is active in, IDA (coincident with srp7) PMID:31294478; IDA (coincident with snu6) PMID:31294478; IDA (coincident with SO:0001272) PMID:31294478; IDA (coincident with SO:0001637) PMID:31294478
- kpa1 (DinB-like DNA repair polymerase kappa): is active in, IDA PMID:12514100
- rpb3: is active in, IDA (coincident with SO:0000205) PMID:20605454
- dis3: is active in, IDA (coincident with SO:0001217; coincident with SO:0001267) PMID:25240800

GO term: chromatin
The ordered and organized complex of DNA, protein, and sometimes RNA, that forms the chromosome.
Identifier: GO:0000785
Parent terms: is a cellular anatomical structure; part of chromosome
Child terms with annotated genes: histone acetyltransferase complex (41); nucleosome (11); euchromatin (13); heterochromatin (100); nucleolar chromatin (12); Swi5-Sfr1 complex (2); HULC complex (4); Set3 complex (5); Swi5-Swi2 complex (2); FACT complex (2); CENP-A containing chromatin (13); Rpd3L-Expanded complex (16); SWI/SNF superfamily-type complex (50); Sin3-type complex (16)
